NADPH binding (GO:0070402)
Homo sapiens, miEAA, GO Annotations indirect mature

microRNAs (243):
hsa-let-7a-5p, hsa-let-7b-5p, hsa-let-7c-5p, hsa-let-7d-5p, hsa-let-7e-5p, hsa-let-7f-5p, hsa-let-7g-5p, hsa-let-7i-5p, hsa-miR-1-3p, hsa-miR-101-3p, hsa-miR-103a-3p, hsa-miR-107, hsa-miR-1180-3p, hsa-miR-124-3p, hsa-miR-125b-5p, hsa-miR-1261, hsa-miR-1262, hsa-miR-1273h-5p, hsa-miR-1275, hsa-miR-1278, hsa-miR-128-3p, hsa-miR-1296-5p, hsa-miR-1301-3p, hsa-miR-1304-3p, hsa-miR-130b-3p,
hsa-miR-137-3p, hsa-miR-144-5p, hsa-miR-146a-5p, hsa-miR-146b-5p, hsa-miR-148a-3p, hsa-miR-149-3p, hsa-miR-155-5p, hsa-miR-15a-5p, hsa-miR-15b-5p, hsa-miR-16-5p, hsa-miR-181a-5p, hsa-miR-181b-5p, hsa-miR-181c-5p, hsa-miR-181d-5p, hsa-miR-182-5p, hsa-miR-1827, hsa-miR-186-5p, hsa-miR-18a-3p, hsa-miR-190a-3p, hsa-miR-1910-3p, hsa-miR-1911-3p, hsa-miR-192-5p, hsa-miR-193b-3p, hsa-miR-195-5p, hsa-miR-196a-5p,
hsa-miR-19b-3p, hsa-miR-23b-3p, hsa-miR-24-3p, hsa-miR-25-3p, hsa-miR-26b-5p, hsa-miR-27a-3p, hsa-miR-27b-3p, hsa-miR-298, hsa-miR-29a-3p, hsa-miR-29b-3p, hsa-miR-29c-3p, hsa-miR-30b-3p, hsa-miR-3124-3p, hsa-miR-3133, hsa-miR-3136-5p, hsa-miR-3160-5p, hsa-miR-3161, hsa-miR-3192-5p, hsa-miR-3194-5p, hsa-miR-32-5p, hsa-miR-323b-3p, hsa-miR-324-3p, hsa-miR-329-3p, hsa-miR-335-3p, hsa-miR-335-5p,
hsa-miR-340-5p, hsa-miR-34a-5p, hsa-miR-3606-3p, hsa-miR-3613-3p, hsa-miR-362-3p, hsa-miR-363-3p, hsa-miR-3658, hsa-miR-3667-3p, hsa-miR-367-3p, hsa-miR-3671, hsa-miR-3681-5p, hsa-miR-3682-5p, hsa-miR-3689a-3p, hsa-miR-3689b-3p, hsa-miR-3689c, hsa-miR-374b-3p, hsa-miR-376b-5p, hsa-miR-376c-5p, hsa-miR-377-5p, hsa-miR-383-3p, hsa-miR-3927-3p, hsa-miR-3929, hsa-miR-3973, hsa-miR-410-3p, hsa-miR-421,
hsa-miR-424-5p, hsa-miR-4251, hsa-miR-4262, hsa-miR-4278, hsa-miR-4280, hsa-miR-4282, hsa-miR-4302, hsa-miR-4307, hsa-miR-4439, hsa-miR-4446-3p, hsa-miR-4447, hsa-miR-4451, hsa-miR-4458, hsa-miR-4472, hsa-miR-4478, hsa-miR-4492, hsa-miR-4498, hsa-miR-4500, hsa-miR-4514, hsa-miR-4524a-5p, hsa-miR-4524b-5p, hsa-miR-4525, hsa-miR-4645-5p, hsa-miR-4649-3p, hsa-miR-4663,
hsa-miR-4665-5p, hsa-miR-4673, hsa-miR-4692, hsa-miR-4701-3p, hsa-miR-4710, hsa-miR-4711-3p, hsa-miR-4716-3p, hsa-miR-4717-3p, hsa-miR-4722-5p, hsa-miR-4723-5p, hsa-miR-4728-5p, hsa-miR-4729, hsa-miR-4742-3p, hsa-miR-4768-3p, hsa-miR-4773, hsa-miR-4795-5p, hsa-miR-484, hsa-miR-485-5p, hsa-miR-488-3p, hsa-miR-490-3p, hsa-miR-497-5p, hsa-miR-5001-5p, hsa-miR-5009-5p, hsa-miR-5010-5p, hsa-miR-503-5p,
hsa-miR-504-5p, hsa-miR-5047, hsa-miR-5088-5p, hsa-miR-511-5p, hsa-miR-513a-3p, hsa-miR-513c-3p, hsa-miR-520g-3p, hsa-miR-520h, hsa-miR-526b-5p, hsa-miR-541-5p, hsa-miR-556-3p, hsa-miR-5580-5p, hsa-miR-5586-5p, hsa-miR-5696, hsa-miR-5698, hsa-miR-578, hsa-miR-579-3p, hsa-miR-582-5p, hsa-miR-589-5p, hsa-miR-599, hsa-miR-603, hsa-miR-607, hsa-miR-6086, hsa-miR-6090, hsa-miR-6132,
hsa-miR-615-3p, hsa-miR-625-5p, hsa-miR-646, hsa-miR-648, hsa-miR-6504-3p, hsa-miR-6507-3p, hsa-miR-6511a-5p, hsa-miR-653-3p, hsa-miR-654-3p, hsa-miR-655-5p, hsa-miR-664b-3p, hsa-miR-665, hsa-miR-6732-5p, hsa-miR-6734-3p, hsa-miR-6736-5p, hsa-miR-6746-5p, hsa-miR-6747-5p, hsa-miR-6748-5p, hsa-miR-6752-5p, hsa-miR-6755-5p, hsa-miR-6756-5p, hsa-miR-6766-5p, hsa-miR-6771-5p, hsa-miR-6779-5p, hsa-miR-6780a-5p,
hsa-miR-6785-5p, hsa-miR-6794-5p, hsa-miR-6799-5p, hsa-miR-6804-5p, hsa-miR-6805-5p, hsa-miR-6808-5p, hsa-miR-6823-5p, hsa-miR-6826-3p, hsa-miR-6830-3p, hsa-miR-6831-5p, hsa-miR-6836-5p, hsa-miR-6838-5p, hsa-miR-6842-5p, hsa-miR-6849-5p, hsa-miR-6858-3p, hsa-miR-6868-3p, hsa-miR-6870-5p, hsa-miR-6883-5p, hsa-miR-6884-5p, hsa-miR-6893-5p, hsa-miR-7-1-3p, hsa-miR-7-2-3p, hsa-miR-7106-5p, hsa-miR-7110-5p, hsa-miR-7111-5p,
hsa-miR-7153-5p, hsa-miR-7156-3p, hsa-miR-7160-5p, hsa-miR-762, hsa-miR-7851-3p, hsa-miR-8058, hsa-miR-8077, hsa-miR-8485, hsa-miR-92a-2-5p, hsa-miR-92a-3p, hsa-miR-92b-3p, hsa-miR-93-3p, hsa-miR-935, hsa-miR-937-5p, hsa-miR-940, hsa-miR-943, hsa-miR-98-5p, hsa-miR-99b-5p
